Organism: Mus musculus
Source: Enrichr library Allen Brain Atlas
Set type: genes expressed above or below the brain average in a brain structure
Resource: http://www.brain-map.org/

Up-regulated or higher (301):
Hoxc6, Alg9, C21ORF91, Apobec4, Tmco5a, Bfsp1, Commd1, Slc15a5, Gfap, Irf6, Eps8l3, Pou4f1, Setbp1, Krt4, Ccr4, Ccna1, Cdc20, Ephx3, Cyp1b1, Dnmt3a, Tmc3, C1ORF74, Amn, Pik3cg, Slc24a1,
Foxl1, Atp4a, Lmo2, Golga4, Prkab1, Notch3, Fbxo17, Popdc3, Neu2, Ggt1, Pou4f3, Tyms, Tnni3, Pcsk4, Hrh1, Tsc22d1, St8sia4, Mrpl33, Zbtb6, H3c8, Syt15, Rnf152, Cideb, Samd3, Engase,
Pcsk9, Dbh, Ccs, Grap2, Gba1, Herc6, Efhd1, Prss41, Qrich2, Nrg4, Strc, Tek, Hycc2, Bcl3, Spata16, Tstd1, Lama1, Pspn, Cdcp2, Slc18a1, Irgm1, Pak2, Phkg1, Uxt, Epgn,
Or4c3, Arhgef37, Mmp3, Abca7, Gk2, Cenpk, Thada, Gpha2, Nxnl2, Ca1, Snx8, Lilrb4a, Srms, Dbp, Rcc1l, Gp9, Spns3, ZNF362, Slc10a5, Wdr72, Rtkn2, Gfi1, Poc1b, Aspg, Rpia,
Calcr, Klrg2, Cav1, Khk, Stambpl1, Pde6c, Odf2l, Ptpn18, FAM90A1, Exosc1, Asb11, Fez2, Ms4a13, Or13g1, Dok4, Wnt10b, Adgre1, Asb9, Lrr1, Taf1d, Il2rg, Kcna7, Vsnl1, Abcc6, Pde4b,
Cd79b, Wdfy4, Heatr6, Cldn7, Ahsg, Gpx7, C16ORF54, Acbd3, Bbs10, Cst7, Mfsd1, TSSK1B, Wnt8b, Ceacam20, Pkd1l3, Sgcg, Tiprl, Itgb1bp2, Prss42, Gpn3, Ghrh, Junb, Foxr1, Fance, ZNF267,
Nr1h3, Mapk12, Mall, Zp2, Spaca4, Trdn, Zfp511, Dnai7, Accs, Ccdc34, Rpap1, Fcgbp, Ccl28, Rnf213, Dpysl4, C1ORF234, Txlng, Shq1, Gpr183, Slc11a2, Pilrb1, Wnt2b, Zfp618, Parvb, Gjd2,
Gdap2, ZNF208, Eif4b, Nr2e3, Cetn3, Sema4a, Il18rap, Ccdc83, Tbx15, Mboat1, Top2a, Lrp2, Arl5b, Scfd1, Slc33a2, Zdhhc4, Frem2, Axin1, Naaladl2, Zfp69, Rwdd2b, C2cd4a, Utf1, Apoa5, Dock8,
Hk2, Mcc, Ccne2, TAS2R1, Lsm6, Nod2, Gpr108, Smyd4, Pax9, Grin3b, Bnipl, Txnrd3, AKR1C3, Naalad2, Gbe1, Alms1, Skap1, Tnfaip3, Scn9a, Mefv, Plxnc1, Myo1g, Krt28, Gna14, Pigx,
Reep6, Tmem117, Rgsl1, Abtb2, Cdca4, MS4A6A, Htr7, Wfdc2, Galnt4, Slc22a15, Erbin, Zpbp, Elof1, C20ORF195, Shroom1, Trim28, Rgs19, Aass, Parp16, Cnih3, Tfb1m, ZNF559-ZNF177, Slc6a14, Smpx, Fgfrl1,
Fam169a, C10ORF2, Cln8, Pms1, Tap1, C4ORF51, Tigd4, Mob3c, Ptprt, Kel, Naif1, Acvr2b, C5ORF28, Aanat, Dlx2, Shh, Nfe2l2, Kcng1, Hnf4a, Gsdmd, Syk, Lsp1, Ccr6, Kremen2, Gpr157,
Tbc1d21, Slc44a3, Hmx1, Rab32, Hapln1, Apoa1, Nudcd2, ZNF384, Lrrc69, Myh13, Sit1, Dcn, Sycp3, Gpr55, TAS2R16, Ints9, Nrf1, Msgn1, Ddx60, Dck, Dkk4, C8ORF74, Myc, Acrbp, Kdm2b,
Fars2

Down-regulated or lower (300):
A3galt2, Aatf, Abhd13, Acox1, Acp3, Acsbg1, Actb, Adgrl3, Adnp2, Ahctf1, Ahsa1, Ak1, Alcam, Amotl2, Anapc16, Ankrd52, Ap3m1, Ap4e1, Api5, Aplp2, Arfgap2, Arhgap28, Arhgef5, Arhgef6, Arid4a,
Arih2, Arl2bp, Atat1, Atp1b2, Atp5pd, Atp6v0a2, Atp6v1b2, Azi2, Banf1, Banf2, Banp, Bgn, C17ORF104, C17ORF98, C9ORF152, Ca5a, Cabin1, Capns1, Cavin3, Cbfa2t2, Ccdc28a, Cct2, Cd9, Cdc27, Cdca7,
Cdk17, Cecr2, Cert1, Chd3, Chrac1, Cirsr, Clic1, Clp1, Cnot9, Cntrob, Commd7, Cpsf7, Ctsf, Cul1, Cul2, Cxcl14, Cyp11a1, Dcaf4, Dctn1, Dgat2, Dhrs7b, Dhx16, Dnajc4, Dner, Dnm1,
Dop1a, Dpy19l3, Drap1, Dtnb, Dtx1, Edc4, Eef1a1, Efcab5, Egfl8, Eif2ak2, Eif2b1, Eif3c, Elovl4, Epha6, Eps8l2, Ereg, Ero1a, Esam, F13b, Fam193a, Fbxl19, Fbxo25, Fbxo4, Fcsk, Fermt2,
Fgf17, Fuca1, Fundc2, Fxr2, Fxyd7, Gabra1, Gjb2, Gjc1, Glg1, Gpx8, Gsg1, Hacl2, Hmg20a, Hnrnpk, Hnrnpu, Hsd17b4, Ier3ip1, Iffo2, Ifnar1, Ift38, Imp3, Il1rapl1, Il1rn, Ilk, Ina,
Itgad, Itgb7, Itgb8, Itpr1, Itpripl2, Kat2a, Katnal1, Kdm4b, Kdm5b, Kif22, Kirrel3, Klhdc3, Klhdc4, Kremen1, Lamb1, Lif, Loxl3, Lrrc4b, Macroh2a2, Mapk8ip1, Mapk8ip2, Mast3, Mat2a, Mat2b, Mdga1,
Mdh1, Megf10, Mllt1, Mnd1, Mrpl2, Mthfr, Myd88, Myt1l, Naa35, Ncam2, Ncdn, Ncln, Ncoa1, Ncoa3, Ndel1, Ndfip1, Ndrg3, Ndufs3, Nell2, Nemp2, Nkain4, Nob1, Nop2, Notch4, Noxa1,
Nr2f2, Ntan1, Nucks1, Nup210, Oaf, Olig2, P4hb, Pank3, Pcdh19, Pcdha6, Pcmtd2, Pcnx1, Pdss1, Pf4, Pglyrp1, Pgpep1, Pigs, Pik3r2, Pla2g4e, Pmvk, Pnoc, Pnp, Ppa2, Ppp1r11, Ppp2r3a,
Pramel13, Prpf6, Prss57, Psmc3ip, Psmg1, Lars1, Rab3a, Rangap1, Rarg, Rars2, Rbbp7, Rbm17, Rd3, Rdh10, Rgl1, Rhpn1, Rln1, Rmi1, Rnf141, Rnf215, Rpgr, Rpl31, Rps25, Rsbn1, Rtn4,
Samd14, Samsn1, Sbf1, Scgb3a2, Senp2, SERPINB4, Setdb1, Sap130, Sgms1, Sh2b1, Shc2, Sidt2, Slc10a2, Slc15a1, Slc17a9, Slc27a1, Slc71a2, Smap2, Snap25, Sorbs2, Sorl1, Sos1, Spata1, Spink1, Sqor,
Srfbp1, Srsf6, St13, Stx5a, Syngr2, Tbc1d13, Tbc1d20, Tdrkh, Tef, Tex9, Tfap2c, Tfap2d, Thrap3, Tifab, Tjp2, Tm2d3, Tmem108, Tmem245, Tmem68, Tmprss4, Tnfsf13, Tpsg1, Trappc9, Trmt2a, Tubgcp5,
Ubl3, Ubl4b, Ubp1, Uggt2, Unc93a, Vgll2, Vps26b, Vtn, Whr1, Wnt3a, Wrnip1, Wtip, Xrcc2, Ythdf3, Ywhae, Zdhhc7, Zfp12, Zfp239, Zfp36l1, Zfp664, Zfyve16, ZNF334, ZNF416, ZNF780A, Zpld1

Set: superficial stratum of r8BL
